Organism: Rattus norvegicus
Source: Alliance of Genome Resources disease annotations
Evidence codes: IEA electronic annotation

Associated genes (2):
- Tnfrsf1a (TNF receptor superfamily member 1A): marker via orthology, IEA based on TNFRSF1A (Hsa)
- Tnfrsf1b (TNF receptor superfamily member 1B): marker via orthology, IEA based on TNFRSF1B (Hsa)

Disease: cryptogenic organizing pneumonia
An idiopathic interstitial pneumonia characterized by lung inflammation and scarring that obstructs the small airways and air sacs of the lungs (alveoli). A flu-like illness, with a cough, fever, a feeling of illness (malaise), fatigue, and weight loss, heralds the onset in about 50% of people. Frequent presence of crackling sounds (called Velcro crackles) when the doctor listens with a stethoscope.
Identifier: DOID:0050157
Synonyms: BOOP; bronchiolitis obliterans organising pneumonia; bronchiolitis obliterans organizing pneumonia; cryptogenic organising pneumonia; Cryptogenic organising pneumonitis; Cryptogenic Organizing Pneumonias
Parent terms: is a idiopathic interstitial pneumonia; is a Organizing Pneumonia
